Organism: Bos taurus
Source: Gene Ontology annotations
Aspect: biological process
Evidence codes: IBA biological aspect of ancestor; IEA electronic annotation; ISS sequence or structural similarity

Genes annotated directly (2):
- WNT4 (Wnt family member 4): involved in, IEA
- FANCD2OS (FANCD2 opposite strand): involved in, ISS; IBA

GO term: negative regulation of testosterone biosynthetic process
Any process that stops, prevents, or reduces the frequency, rate or extent of testosterone biosynthetic process.
Identifier: GO:2000225
Parent terms: is a negative regulation of steroid biosynthetic process; is a negative regulation of small molecule metabolic process; is a regulation of testosterone biosynthetic process
Regulates: negatively regulates testosterone biosynthetic process
